regulation of acinar cell proliferation (GO:1904697)
Mus musculus, miEAA, GO Annotations indirect mature

microRNAs (1):
- mmu-miR-26a-5p
